Organism: Mus musculus
Source: Gene Ontology annotations
Aspect: biological process
Further genes annotated only to more specific terms: 1048
Evidence codes: IEA electronic annotation; IMP mutant phenotype

Genes annotated directly (4):
- C1qtnf3 (C1q and tumor necrosis factor related protein 3): involved in, IEA
- Idua (iduronidase, alpha-L): acts upstream of or within, IMP PMID:9097952
- Pou3f3 (POU domain, class 3, transcription factor 3): acts upstream of or within, IMP PMID:17264314
- Umod (uromodulin): acts upstream of or within, IMP PMID:17264314

GO term: chemical homeostasis
Any biological process involved in the maintenance of an internal steady state of a chemical.
Identifier: GO:0048878
Parent terms: is a homeostatic process
Child terms with annotated genes: carbohydrate homeostasis (276); monoatomic ion homeostasis (571); intracellular chemical homeostasis (647); lipid homeostasis (205); inorganic ion homeostasis (492); multicellular organismal-level chemical homeostasis (95)
